Organism: Homo sapiens
Source: ChEA3 tissue library, brain
Content: genes co-expressed with the factor in samples of this tissue

Co-expressed genes (300):
GALR1, RP1-76C18.1, UGT1A1, RP11-307A17.2, TCAF2, SACK1F, TMEM236, IKZF3, ZC3H11D, CFAP69, SLFN12L, KIR3DX1, KLRD1, POLR2J3, TRAPPC3L, DELEC1, ALPK1, GGT6, RP11-568K15.1, KCNK6, KCNE4, NOS1, OPRD1, TNFRSF9, ZNF333,
ACOT11, AC156455.2, RP11-749H20.3, METTL21EP, HCAR1, ANKLE1, ZNF665, SPATA6L, RDH16, POTEC, UGT2A1, CASP10, EFCAB3, CTCFL, RP5-1000K24.2, ZNF563, SHISAL2A, ADH4, NXNL2, F2RL3, ARHGAP15, HTN1, MYLK3, CPN2, C2orf81,
ACSM2A, PARP15, CYSLTR1, REXO1L1P, SHISA9, OLA1P3, TPTEP1, BMS1P2, TOGARAM2, AKR1B15, STAG3L3, TMEM212, AMD1P4, NIBAN3, CYP3A5, TMPRSS11B, SIGLEC10, KYNU, PTPN7, TRPV3, ADGRE2, CCDC125, RP11-10O17.1, TRA2A, HSD17B2,
GBP4, G6PC1, ZNF774, ACVR2A, SPN, DAAM1, ATP8B3, LINC02898, MPV17L, AP002962.1, NANOG, DYNAP, TEX35, GRAMD4P3, IYD, ACSM2B, CCDC169, CYB5R5, EFHC1, MMS22L, PTGIR, ATP10B, LDHAL6CP, CTD-2554C21.2, TCF23,
GTF2IP7, KCNA7, FOXG1, NCMAP, CLN5, FCAR, CRLF3, LRRC74B, KLRK1, ERVW-1, GLB1L3, EYS, C1orf56, RASEF, HELB, TRIM72, SLC30A2, GADL1, TPH2, SLC35A3, RP11-455G16.1, PTGR3, RP11-153M7.3, SLC5A1, TIGD1,
PKD1L2, CCDC122, CHP2, PDE6A, CCL28, CNKSR3, ZNF471, SRSF6, DSG3, GIPR, WFDC1, LYL1, UPB1, HTRA4, FCN1, PGBD4, FBXO48, CTC-281F24.3, ZBTB8B, C5AR2, ADGRF1, CASP2, USHBP1, ARID2, CFLAR,
GABPB2, TSLIG3C, FMO5, NUGGC, RP11-386I23.1, TLCD2, PRRG4, PTBP2, CABP4, ITK, MAP1B, MTO1, PNISR, C4BPB, GSTO2, CCDC200, ANKRD36C, EPPIN, CFAP107, LRRIQ1, WDPCP, PCDHA4, TECRL, TMEM154, CLN3,
PHIP, ZNF286A, ZNF793, XAF1, RP11-1016B18.1, ASTN2, AL023806.1, FAM228B, CSPG4P12, RP11-484L7.2, CTD-2206N4.4, EFCAB6, RP11-286N22.8, RP1-217P22.2, MCOLN3, SYNE3, SLC22A25, LRRC2, CRACR2A, TMEM182, PROM2, LCLAT1, HPSE, PUS7L, TPRXL,
FRK, SMIM31, ATP6V0D2, RNF125, ADAM32, CA5B, REL, ARL11, RP11-536C10.3, CA5A, CATSPERB, RSPH3, HTN3, STMND1, ANKRD10, LILRA2, NECTIN4, LRRC57, RPS6KA5, AL365202.1, SEC14L6, SPTLC3, PRDM14, AC008072.1, RBM6,
SCART1, ZNF891, ADAMTSL3, KRABD2, POU2AF1, BMS1P1, FSIP2, AC004076.7, C4orf36, STRN3, RP11-74M13.4, GSDMA, ARL17B, RAD52, CRX, CNOT9, STAG3L2, CTC-543D15.1, TMEM105, SLC37A2, OPRM1, C1orf167, ZSCAN30, HRH4, POGZ,
NCKAP1L, ACKR2, DUOX2, ORC4, FOXL2NB, COX6CP8, RGPD5, CYSLTR2, MGAT4EP, ODF2L, IL6R, FCRL5, PRDM7, CASP14, IARS2P1, DPYSL2, RP11-515E23.1, PROSER3, TMPRSS4, KLF8, WTIP, THUMPD1, NPFFR1, CNGB1, MDM4,
EMX2, MARCKSL1P2, INTS6, CYP4F8, MORC4, ASZ1, KCNJ14, ARL17A, ZNF292, SLC2A5, ASB3, VWA5B1, POU5F2, GK5, PNLIPRP1, FER1L5, OCLN, TMEM192, INSL6, DOCK8, PLIN5, FBXO15, LYPD5, FAM221A, OPHN1

Transcription factor: ZNF785 (zinc finger protein 785)
